GO term: cardiac chamber ballooning
Species: Mus musculus
Database: Gene Ontology annotations
Description: The morphogenic growth in which the chambers of the heart expand in size, contributing to their shaping.
Identifier: GO:0003242
Parent terms: is a growth involved in heart morphogenesis; part of cardiac chamber morphogenesis
Aspect: biological process
Evidence codes: ISS sequence or structural similarity

Genes annotated directly (1):
- Adprhl1 (ADP-ribosylhydrolase like 1): involved in, ISS
